Limk2
Mus musculus, miEAA, NPInter mature

microRNAs (8):
- mmu-miR-125a-3p
- mmu-miR-693-3p
- mmu-miR-27b-3p
- mmu-miR-484
- mmu-miR-27a-3p
- mmu-miR-194-5p
- mmu-miR-216a-5p
- mmu-miR-673-3p
